# RXRB (retinoid X receptor beta)

Organism: Homo sapiens
Source: TransmiR v3, ChIP-seq

Level 1: binding at a predicted promoter (135):
hsa-mir-1185-1, hsa-mir-1227, hsa-mir-3180-4, hsa-mir-6081, hsa-mir-153-2, hsa-mir-6776, hsa-mir-549a, hsa-mir-340, hsa-mir-3150b, hsa-mir-1185-2, hsa-mir-4793, hsa-mir-4530, hsa-mir-8082, hsa-mir-130a, hsa-mir-4474, hsa-mir-6506, hsa-mir-6810, hsa-mir-580, hsa-mir-4728, hsa-mir-595, hsa-mir-3122, hsa-mir-3163, hsa-mir-1302-10, hsa-mir-6744, hsa-mir-638,
hsa-mir-371b, hsa-mir-539, hsa-mir-568, hsa-mir-563, hsa-mir-4522, hsa-mir-3145, hsa-mir-544b, hsa-mir-5192, hsa-mir-153-1, hsa-mir-6080, hsa-mir-12128, hsa-mir-146a, hsa-mir-603, hsa-mir-3148, hsa-mir-381, hsa-mir-1200, hsa-mir-548f-3, hsa-mir-6730, hsa-mir-1237, hsa-mir-5187, hsa-mir-4748, hsa-mir-7-3, hsa-mir-6784, hsa-mir-4999, hsa-mir-6814,
hsa-mir-3134, hsa-mir-371a, hsa-mir-12136, hsa-mir-487b, hsa-mir-5707, hsa-mir-484, hsa-mir-6775, hsa-mir-6793, hsa-mir-4451, hsa-mir-6799, hsa-mir-4729, hsa-mir-23b, hsa-mir-6777, hsa-mir-3680-2, hsa-mir-3190, hsa-mir-107, hsa-mir-1256, hsa-mir-10523, hsa-mir-4633, hsa-mir-24-1, hsa-mir-4437, hsa-mir-422a, hsa-mir-608, hsa-mir-548h-2, hsa-mir-544a,
hsa-mir-6752, hsa-mir-6745, hsa-mir-373, hsa-mir-4660, hsa-mir-7161, hsa-mir-6753, hsa-mir-9898, hsa-mir-486-1, hsa-mir-4726, hsa-mir-3200, hsa-mir-4703, hsa-mir-7978, hsa-mir-4479, hsa-mir-3614, hsa-mir-5004, hsa-mir-26a-2, hsa-mir-12118, hsa-mir-5188, hsa-mir-1301, hsa-mir-372, hsa-mir-4503, hsa-mir-1243, hsa-mir-606, hsa-mir-4678, hsa-mir-4256,
hsa-mir-6823, hsa-mir-3605, hsa-mir-655, hsa-mir-326, hsa-mir-4473, hsa-mir-4648, hsa-mir-6886, hsa-mir-6789, hsa-mir-4785, hsa-mir-564, hsa-mir-1302-3, hsa-mir-582, hsa-mir-3198-1, hsa-mir-6772, hsa-mir-12114, hsa-mir-101-2, hsa-mir-3664, hsa-mir-661, hsa-mir-6513, hsa-mir-4796, hsa-mir-335, hsa-mir-3142, hsa-mir-8085, hsa-mir-621, hsa-mir-6867,
hsa-mir-27b, hsa-mir-4734, hsa-mir-5093, hsa-mir-6859-2, hsa-mir-885, hsa-mir-4696, hsa-mir-4672, hsa-mir-33b, hsa-mir-4317, hsa-mir-889

Level 2: binding at a promoter supported by high-throughput data (71):
- hsa-mir-3662
- hsa-mir-4727
- hsa-mir-6803
- hsa-mir-2909
- hsa-mir-6809
- hsa-mir-320a
- hsa-mir-3130-2
- hsa-mir-1914
- hsa-mir-6805
- hsa-mir-1303
- hsa-mir-4263
- hsa-mir-877
- hsa-mir-1278
- hsa-mir-1253
- hsa-mir-2278
- hsa-mir-6847
- hsa-mir-4506
- hsa-mir-6812
- hsa-mir-6514
- hsa-mir-4779
- hsa-mir-103a-1
- hsa-mir-6084
- hsa-mir-5009
- hsa-mir-4438
- hsa-mir-6816
- hsa-mir-647
- hsa-mir-3160-1
- hsa-mir-3115
- hsa-mir-7111
- hsa-mir-1236
- hsa-mir-21
- hsa-mir-33a
- hsa-mir-6802
- hsa-mir-6766
- hsa-mir-5089
- hsa-mir-4485
- hsa-mir-4774
- hsa-mir-1539
- hsa-mir-3146
- hsa-mir-3150a
- hsa-mir-5001
- hsa-mir-5091
- hsa-mir-3680-1
- hsa-mir-194-2
- hsa-mir-5692b
- hsa-mir-499a
- hsa-mir-4300
- hsa-mir-5094
- hsa-mir-6125
- hsa-mir-762
- hsa-mir-1288
- hsa-mir-4642
- hsa-mir-6511b-2
- hsa-mir-612
- hsa-mir-5591
- hsa-mir-4721
- hsa-mir-6862-2
- hsa-mir-4434
- hsa-mir-6516
- hsa-mir-375
- hsa-mir-6869
- hsa-mir-591
- hsa-mir-6759
- hsa-mir-192
- hsa-mir-6804
- hsa-mir-1287
- hsa-mir-4646
- hsa-mir-6862-1
- hsa-mir-6859-3
- hsa-mir-4448
- hsa-mir-6878
